Organism: Caenorhabditis elegans
Source: Gene Ontology annotations
Aspect: biological process
Evidence codes: IBA biological aspect of ancestor; IEA electronic annotation; IGI genetic interaction; IMP mutant phenotype

Genes annotated directly (9):
- htip-2 (Protein HTATIP2): involved in, IBA
- hlh-2 (Helix-loop-helix protein hlh-2): involved in, IGI with hlh-3 PMID:12874127; IMP PMID:12874127
- spe-5 (V-type proton ATPase subunit B 2): involved in, IGI with mec-4 PMID:16005300; IEA
- ces-2 (Transcription factor ces-2): involved in, IMP PMID:12874127
- vha-10 (putative V-type proton ATPase subunit G): involved in, IGI with mec-4 PMID:16005300
- unc-32 (V-type proton ATPase 116 kDa subunit a 1): involved in, IGI with deg-3 PMID:16005300; IGI with gsa-1 PMID:16005300; IGI with mec-4 PMID:16005300; IMP PMID:16005300
- vha-12 (V-type proton ATPase subunit B 1): involved in, IGI with deg-3 PMID:16005300; IGI with gsa-1 PMID:16005300; IGI with mec-4 PMID:16005300; IMP PMID:16005300; 1 more
- egl-1: involved in, IGI with ced-9 PMID:11027303; IMP PMID:11027303; IMP PMID:12874127; IMP PMID:9604928
- hlh-3 (Helix-loop-helix protein 3): involved in, IGI with hlh-2 PMID:12874127; IMP PMID:12874127

Further genes annotated to more specific terms (36):
sptf-3, csp-1, pig-1, toe-2, ant-1.1, cbp-1, eya-1, skr-1, nck-1, ced-7, pal-1, ced-1, dct-1, dapk-1, ced-13, ced-4, cst-1, dre-1, csp-2, Y77E11A.12, rps-3, eif-3.K, cul-1, ced-3, tra-1,
sav-1, csp-3, unc-3, wts-1, ceh-34, daf-16, cst-2, ced-6, blmp-1, ned-8, ced-9

GO term: positive regulation of programmed cell death
Any process that activates or increases the frequency, rate or extent of programmed cell death, cell death resulting from activation of endogenous cellular processes.
Identifier: GO:0043068
Synonyms: up regulation of programmed cell death; up-regulation of programmed cell death; upregulation of programmed cell death
Parent terms: is a regulation of programmed cell death; is a positive regulation of cellular process
Regulates: positively regulates programmed cell death
Child terms with annotated genes: positive regulation of apoptotic process (38)
